X-linked non progressive cerebellar ataxia
Homo sapiens, GenCC gene-disease validity submissions

Identifier: MONDO:0010404

Genes (1):
- ATP2B3 (ATPase plasma membrane Ca2+ transporting 3): supportive (x-linked, Orphanet)
